# Isolated growth hormone deficiency type 2

Organism: Homo sapiens
Source: Enrichr library Rare Diseases GeneRIF ARCHS4 Predictions
Set type: genes associated with a disease
Resource: https://www.ncbi.nlm.nih.gov/gene/about-generif

Genes (200):
MAML1, PPP1R9B, RP11-667F9.1, HIRA, DDX17, PI4KA, POLE, CCAR2, NEURL4, ARHGAP4, IPO8, GTF3C1, TENT4A, TCF20, MYO9B, NOP9, BRD2, TDRD1, ACACA, PREX1, INPPL1, NUFIP2, MCM3AP, MDN1, HNRNPK,
ATXN7L3, DIDO1, GTF2I, CIC, HTT, RCC2, UBP1, FOXO4, KLF13, PHRF1, POLR2A, NDOR1, PIEZO1, PRRC2A, RP11-613M10.9, TET3, TYK2, CNOT1, PACS1, SEC16A, CABIN1, RNF44, GCN1, HNRNPA0, EP400,
JMJD7-PLA2G4B, SP1, SNRNP70, TACC3, LGR6, KCNAB2, SF3A1, SRCAP, TRIM28, MAPK8IP3, SRRM2, MAP3K3, SFPQ, FUS, PPP3R1, LENG8, PTBP1, RAVER1, GLYR1, DENND11, HUWE1, SNRNP200, EP300, WEE2, POM121,
EML3, KLF16, PKD1P1, LRCH4, DNM2, KLK2, ZBED10P, NUP210, NSD1, CAD, IQSEC1, KDM3B, ILF3, HNRNPU, CPSF7, CARMIL2, CSNK1G2, FBRS, WDR6, CPSF1, SUPT6H, HNRNPA3, CREBZF, PRPF8, SBF1,
PAX1, ZC3H7B, GRK2, EEF2, UPF1, ARF3, SYNGAP1, ARHGEF1, MEN1, GAK, TATDN2, RERE, PRR12, TRIP12, REXO1, PRRC2B, IPMK, WDTC1, U2AF2, NUP153, SUN2, TRAPPC10, SMG5, UBTF, LDB1,
KDM2B, CHERP, SEPTIN9, SF1, SRRT, CICP14, ANAPC2, KLC2, CSK, GEMIN5, WASH5P, KHSRP, CMTR1, PCNX3, DGKZ, SREBF2, LMNB1, CNOT3, ZNF687, MTA1, TAOK2, PBX2, INTS1, RP11-958N24.1, TAF1C,
ANKRD52, PPP6R1, AKT1, AMPD2, KDM5C, L34079.2, DDX42, TRRAP, SETD1B, MINK1, HNRNPUL2-BSCL2, MARK2, ATXN2L, INCENP, OGT, HCFC1, PLCG1, HNRNPUL1, KMT2B, USP19, HNRNPL, TAF15, JADE2, MED12, SUGP2,
ADAR, SPTBN2, PTK2B, NUMA1, XAB2, BAZ2A, BLTP2, ACIN1, CHD3, DENND4B, FARP1, EIF4G1, CAMKK2, NAIF1, MAP3K11, DCAF15, NBEAL2, DNMT1, SCAP, MAZ, CLASRP, BTBD2, ANP32A, SIN3B, KDM2A
